# anion transport (GO:0006820)

Organism: Caenorhabditis elegans
Source: WormEnrichr library Coexpression Predicted GO Biological Process 2018
Set type: genes predicted for the term from their co-expression with genes already linked to it

Genes (114):
- aldo-1 (Fructose-bisphosphate aldolase 1)
- pcp-1 (Putative serine protease pcp-1)
- pxl-1 (Paxillin homolog 1)
- srp-6 (Serpin domain-containing protein)
- sma-10 (Leucine-rich repeats and immunoglobulin-like domains protein sma-10)
- pde-4 (Phosphodiesterase;putative 3',5'-cyclic-AMP phosphodiesterase pde-4)
- fbl-1 (Fibulin-1)
- kcc-2 (K+/Cl-Cotransporter)
- pdfr-1 (Calcitonin receptor-like protein 1)
- tat-2 (Phospholipid-transporting ATPase)
- ckr-2 (G-protein coupled receptors family 1 profile domain-containing protein)
- gar-2 (G-protein coupled receptors family 1 profile domain-containing protein;Muscarinic acetylcholine receptor gar-2)
- clip-1 (CAP-Gly domain-containing linker protein 1 homolog)
- unc-58 (Potassium channel domain-containing protein;Uncoordinated protein 58)
- exc-5 (DH domain-containing protein)
- unc-103 (Cyclic nucleotide-binding domain-containing protein;Potassium voltage-gated channel unc-103)
- nep-2 (Neprilysin-2)
- hif-1 (Hypoxia-inducible factor 1;PAS domain-containing protein)
- snt-5 (C2 domain-containing protein)
- avr-15 (Ig-like domain-containing protein;Neurotransmitter-gated ion-channel transmembrane domain-containing protein)
- mgl-2 (G-protein coupled receptors family 3 profile domain-containing protein)
- F21D12.3 (Amino acid transporter transmembrane domain-containing protein)
- marc-5 (RING-CH-type domain-containing protein)
- sem-4 (Spalt-like protein sem-4)
- dpy-31 (Zinc metalloproteinase dpy-31)
- ace-2 (Carboxylic ester hydrolase)
- bar-1 (Beta-catenin/armadillo-related protein 1)
- mans-2 (Mannosyl-oligosaccharide 1,2-alpha-mannosidase mans-2)
- prdh-1 (Proline dehydrogenase 1, mitochondrial)
- ncx-4 (Sodium/calcium exchanger membrane region domain-containing protein)
- kin-1 (cAMP-dependent protein kinase catalytic subunit)
- pde-6 (Phosphodiesterase;putative 3',5'-cyclic phosphodiesterase pde-6)
- pbo-5 (Proton-gated ion channel subunit pbo-5)
- vha-5 (V-type proton ATPase 116 kDa subunit a 2)
- unc-9 (Innexin;Innexin unc-9)
- Y70G10A.3 (Solute carrier organic anion transporter family member)
- gcp-2.1 (Glutamate carboxypeptidase 2 homolog)
- catp-7 (Cation-transporting ATPase)
- ccch-1 (C3H1-type domain-containing protein)
- bas-1 (Aromatic-L-amino-acid decarboxylase)
- dhhc-2 (Palmitoyltransferase)
- C01C4.3 (Protein kinase domain-containing protein;Putative serine/threonine-protein kinase C01C4.3)
- kin-2 (cAMP-dependent protein kinase regulatory subunit)
- acy-4 (adenylate cyclase)
- lfe-2 (Inositol-trisphosphate 3-kinase homolog)
- aman-3 (Alpha-mannosidase)
- cyp-33C7 (CYtochrome P450 family)
- nlp-14 (Neuropeptide-Like Protein)
- vha-20 (Renin receptor-like C-terminal transmembrane spanning segment domain-containing protein)
- cpz-2 (cathepsin X)
- unc-49 (Gamma-aminobutyric acid receptor subunit beta;Neur_chan_memb domain-containing protein;Neurotransmitter-gated ion-channel ligand-binding domain-containing protein;Neurotransmitter-gated ion-channel transmembrane domain-containing protein;uncharacterized protein)
- snf-3 (Sodium- and chloride-dependent betaine transporter)
- nlp-40 (Peptide P4)
- kin-29 (Serine/threonine-protein kinase kin-29)
- dlk-1 (Mitogen-activated protein kinase kinase kinase dlk-1)
- snt-4 (C2 domain-containing protein)
- trak-1 (HAP1 N-terminal domain-containing protein)
- dhp-1 (Dihydropyrimidinase 1)
- ceh-18 (Homeobox protein ceh-18;POU domain protein)
- pgp-3 (Multidrug resistance protein pgp-3)
- slo-2 (RCK N-terminal domain-containing protein)
- unc-36 (Voltage-dependent calcium channel unc-36)
- aat-5 (Amino Acid Transporter)
- pgp-10 (P-GlycoProtein related)
- gtl-1 (TRPM SLOG domain-containing protein)
- fut-8 (Alpha-(1,6)-fucosyltransferase)
- swt-1 (Sugar transporter SWEET1)
- C31H5.6 (BAAT/Acyl-CoA thioester hydrolase C-terminal domain-containing protein;BAAT/acyl-CoA thioester hydrolase protein)
- ipp-5 (inositol-polyphosphate 5-phosphatase;putative type I inositol 1,4,5-trisphosphate 5-phosphatase)
- camt-1 (Calmodulin-binding transcription activator homolog 1)
- mrp-1 (ABC-type glutathione-S-conjugate transporter)
- klu-1 (C2H2-type domain-containing protein)
- mca-2 (Calcium-transporting ATPase)
- zipt-2.1 (Zinc transporter ZIP3)
- tni-4 (Troponin I 4)
- haf-4 (ABC-type antigen peptide transporter)
- nhx-4 (Sodium/hydrogen exchanger)
- soc-2 (Leucine-rich repeat protein soc-2)
- pde-1 (Phosphodiesterase;putative 3',5'-cyclic phosphodiesterase pde-1)
- sulp-7 (SLC26A/SulP transporter domain-containing protein;STAS domain-containing protein)
- ctsa-2 (Carboxypeptidase)
- klf-1 (Kruppel-like factor 1)
- saeg-1 (Suppressor of activated egl-4 protein 1)
- pept-3 (Peptide transporter 3)
- gpcp-1 (Putative glycerophosphocholine phosphodiesterase GPCPD1 homolog 1)
- twk-8 (Potassium channel domain-containing protein)
- unc-43 (Calcium/calmodulin-dependent protein kinase II association-domain domain-containing protein;Calcium/calmodulin-dependent protein kinase type II)
- abts-3 (Bicarbonate transporter-like transmembrane domain-containing protein)
- madf-9 (MADF domain-containing protein)
- lgc-50 (Ligand-gated ion channel 50)
- mlt-7 (Peroxidase mlt-7 light chain)
- R07E3.1 (Papain family cysteine protease;Pept_C1 domain-containing protein)
- C26B9.5 (Serine protease K12H4.7)
- ncr-1 (NPC intracellular cholesterol transporter 1 homolog 1)
- unc-13 (Phorbol ester/diacylglycerol-binding protein unc-13;Protein kinase C)
- B0303.11 (Solute carrier family 12 protein B0303.11)
- nkb-3 (Sodium/potassium-transporting ATPase subunit beta;putative sodium/potassium-transporting ATPase subunit beta-3)
- Y4C6B.2 (Amino acid transporter transmembrane domain-containing protein)
- tax-6 (Serine/threonine-protein phosphatase 2B catalytic subunit)
- mef-2 (MEF2 transcription factor homolog)
- sta-2 (Signal transducer and activator of transcription b)
- npr-28 (G-protein coupled receptors family 1 profile domain-containing protein)
- tpa-1 (Protein kinase C-like 1)
- cka-2 (Choline kinase A2)
- egl-8 (1-phosphatidylinositol 4,5-bisphosphate phosphodiesterase;1-phosphatidylinositol 4,5-bisphosphate phosphodiesterase beta egl-8;Phosphoinositide phospholipase C)
- lin-18 (Inactive tyrosine-protein kinase RYK)
- Y32F6A.4 (Amino acid transporter transmembrane domain-containing protein)
- plc-1 (1-phosphatidylinositol 4,5-bisphosphate phosphodiesterase epsilon-1;Phosphoinositide phospholipase C)
- egl-15 (Myoblast growth factor receptor egl-15;receptor protein-tyrosine kinase)
- tom-1 (Lethal giant larvae homologue 2 domain-containing protein;V-SNARE coiled-coil homology domain-containing protein)
- jun-1 (BZIP domain-containing protein;Transcription factor jun-1)
- unc-14 (RUN domain-containing protein)
- ras-1 (R-RAS related)
- acy-3 (adenylate cyclase)
